Fenoprofen Action Pathway
Mus musculus, SMPDB, Enrichment Map gene sets

Identifier: SMP0000696
Note: members projected from human orthologs

Genes (28):
Akr1c18, Alox12, Alox12b, Alox15, Alox5, Alox8, Cbr1, Cyp2b10, Cyp2c65, Cyp2e1, Cyp2j6, Cyp2u1, Cyp4a32, Cyp4f15, Cyp4f17, Cyp4f18, Ephx2, Ggt1, Gpx1, Lta4h, Ltc4s, Prxl2b, Ptgds, Ptges, Ptgis,
Ptgs1, Ptgs2, Tbxas1
